positive regulation of necrotic cell death
Homo sapiens, miEAA, miRPathDB GO Biological process mature

microRNAs (2):
- hsa-miR-34a-5p
- hsa-miR-27a-3p
